GO term: positive regulation of interleukin-1 beta production
Species: Sus scrofa
Database: Gene Ontology annotations
Description: Any process that activates or increases the frequency, rate, or extent of interleukin-1 beta production.
Identifier: GO:0032731
Synonyms: positive regulation of IL-1 beta production; up regulation of interleukin-1 beta production; up-regulation of interleukin-1 beta production; upregulation of interleukin-1 beta production
Parent terms: is a regulation of interleukin-1 beta production; is a positive regulation of interleukin-1 production
Regulates: positively regulates interleukin-1 beta production
Aspect: biological process
Evidence codes: IEA electronic annotation; ISS sequence or structural similarity

Genes annotated directly (5):
- AZU1 (azurocidin 1): involved in, ISS; IEA
- CASP1 (caspase 1): involved in, IEA; ISS
- CCL3L1 (chemokine (C-C motif) ligand 3-like 1): involved in, ISS; IEA
- MYD88 (MYD88 innate immune signal transduction adaptor): involved in, IEA; ISS
- TLR4 (toll like receptor 4): involved in, IEA; ISS

Genes annotated directly: involved in, IEA (25):
A0A8D1E428, AGER, APP, CLEC7A, EGR1, F2RL1, GBP5, GSDMD, HSPB1, IL6, INAVA, ISL1, JAK2, MALT1, P2RX7, PANX1, PYCARD, RIPK2, TLR6, TLR8, TNF, TRIM16, TYROBP, USP50, WNT5A
